VWA2 (Homo sapiens): relations recorded in MSigDB transcription factor motif sets

VWA2 has its expression controlled by HNF1A; LEF1; MYC; MYCN; TCF3.